Organism: Homo sapiens
Source: Gene Ontology annotations
Aspect: molecular function
Evidence codes: IBA biological aspect of ancestor; IDA direct assay; IEA electronic annotation; IMP mutant phenotype; ISS sequence or structural similarity

Genes annotated directly (11):
- ABCC9 (ATP binding cassette subfamily C member 9): enables, ISS (has input rubidium(1+); part of response to ATP) PMID:26621776
- AKAP9 (A-kinase anchoring protein 9): enables, IMP (has input KCNQ1; part of cellular response to cAMP) PMID:18093912
- AKT1 (AKT serine/threonine kinase 1): enables, IDA PMID:33505021
- ANK2 (ankyrin 2): enables, ISS (occurs in heart)
- FHL1 (four and a half LIM domains 1): enables, IDA (has input KCNA5; part of positive regulation of potassium ion transmembrane transport; part of regulation of atrial cardiac muscle cell membrane depolarization) PMID:18281375
- GNB1 (G protein subunit beta 1): enables, IDA (has input UniProtKB:P48542) PMID:23739333
- GNG2 (G protein subunit gamma 2): enables, IDA (has input UniProtKB:P48542) PMID:23739333
- LRRC26 (leucine rich repeat containing 26): enables, IDA PMID:22547800; IBA; IEA
- LRRC38 (leucine rich repeat containing 38): enables, IDA PMID:22547800; IBA; IEA
- LRRC52 (leucine rich repeat containing 52): enables, IDA PMID:22547800; IBA; IEA
- LRRC55 (leucine rich repeat containing 55): enables, IDA PMID:22547800; IBA

GO term: potassium channel activator activity
Binds to and increases the activity of a potassium channel, resulting in its opening.
Identifier: GO:0099104
Parent terms: is a potassium channel regulator activity; is a channel activator activity
